Gene set: methyl-beta-cyclodextrin
Species: Homo sapiens
Database: Harmonizome dataset CTD Gene-Chemical Interactions
Link: http://ctdbase.org/detail.go?type=chem&acc=C108732
Set type: chemical
Association: gene-chemical associations by manual literature curation
Measurement: association by literature curation

Genes (34):
- ALB (albumin)
- BDNF (brain derived neurotrophic factor)
- CASP3 (caspase 3)
- CASP6 (caspase 6)
- CASR (calcium sensing receptor)
- CCL2 (C-C motif chemokine ligand 2)
- CD14 (CD14 molecule)
- CD38 (CD38 molecule)
- CYBB (cytochrome b-245 beta chain)
- DES (desmin)
- EDN1 (endothelin 1)
- EGF (epidermal growth factor)
- HMOX1 (heme oxygenase 1)
- HSPB1 (heat shock protein family B (small) member 1)
- ICAM1 (intercellular adhesion molecule 1)
- JAK1 (Janus kinase 1)
- LPAR1 (lysophosphatidic acid receptor 1)
- MAPK1 (mitogen-activated protein kinase 1)
- MAPK3 (mitogen-activated protein kinase 3)
- NCF1 (neutrophil cytosolic factor 1)
- NPHS1 (NPHS1 adhesion molecule, nephrin)
- NPHS2 (NPHS2 stomatin family member, podocin)
- PARP1 (poly(ADP-ribose) polymerase 1)
- PPARG (peroxisome proliferator activated receptor gamma)
- PRKCD (protein kinase C delta)
- RELA (RELA proto-oncogene, NF-kB subunit)
- SIGMAR1 (sigma receptor chaperone 1)
- SLC31A1 (solute carrier family 31 member 1)
- SLC39A4 (solute carrier family 39 member 4)
- SRC (SRC proto-oncogene, non-receptor tyrosine kinase)
- TF (transferrin)
- TNF (tumor necrosis factor)
- VCAM1 (vascular cell adhesion molecule 1)
- VDR (vitamin D receptor)
